HEC6
Homo sapiens, Harmonizome dataset CCLE Cell Line Gene Mutation Profiles

cell line derived from endometrium (Cancer Cell Line Encyclopedia)

Set type: cell line
Association: gene-cell line associations by mutation of gene in cell line
Measurement: gene mutation by hybrid capture sequencing

Genes (502):
AAK1, ABCA3, ABI1, ABL2, ACACA, ACOXL, ACVR1, ACVR2B, ADAM17, ADAM28, ADAM29, ADAMTS19, ADGRG4, AFF3, AKAP12, AKAP6, ALPK2, ANAPC5, ARFGEF1, ARHGAP29, ARID1A, ASPH, ASPSCR1, ATP10A, ATP11A,
ATR, ATRX, AURKA, AURKC, AXIN2, AXL, BAG4, BAK1, BAX, BCL2L11, BCL3, BCL6, BCL9, BCR, BIRC2, BLK, BLM, BLNK, BMP2K, BRAF, BRCA1, BRD4, BRDT, BRIP1, BUB1,
C1QTNF12, CACNB2, CAMK2A, CAMK2D, CARD11, CASK, CBL, CCL5, CCND2, CCNT1, CCR6, CD40, CDC34, CDC42BPG, CDC7, CDH1, CDK11B, CDK14, CDK20, CDKL3, CDKL5, CDKN1A, CFI, CHD5, CHD8,
CHD9, CHN1, CIC, CIITA, CIT, CLK1, CLK4, CLTCL1, CNTN1, CNTN5, CNTN6, COQ8B, CPAMD8, CREBBP, CRTC1, CSF3R, CSMD3, CSNK1D, CSNK1G3, CSPG4, CTBP1, CTBP2, CTDSPL, CTNNA2, CTNNB1,
CTSL, CTSS, CXCR4, CYP1B1, CYSLTR2, DACH1, DAPK1, DBN1, DCLK1, DCLK3, DDX1, DDX6, DGKB, DIP2C, DLL1, DMPK, DNAH8, DNMT3B, DOCK3, DPYD, DRD2, DST, DYRK1A, DYRK4, ECM1,
EDN1, EDNRB, EGFR, EIF2B5, EIF3A, EIF4A2, ELK1, EML4, EPHA3, EPHA4, EPHA5, EPHA8, EPHB2, EPHB6, EPS15, ERBB3, ERBB4, ERC1, ERCC2, ERCC5, ERN1, ESR1, FANCA, FANCD2, FANCI,
FBLN5, FBN1, FBN2, FGFR1, FGFR3, FLCN, FLI1, FLNA, FLNB, FLNC, FLT1, FLT3, FMN2, FN1, FNBP1, FOXO1, FOXP1, FSCB, FSTL3, FUS, GCK, GCNT2, GH1, GLG1, GLI3,
GNAS, GRIA3, GRIN2A, GRIN2B, GRK3, GUCY1A2, GUCY2C, HAPLN1, HASPIN, HDAC1, HDAC2, HDAC3, HDAC6, HDLBP, HECW1, HERC2, HIF1A, HIPK1, HIPK3, HNF1A, HOXA13, HOXD13, HSP90B1, HUNK, ICAM1,
IGFBP5, IKBKE, IL1B, ILK, INHBA, INSR, IRS1, ITGB4, ITK, ITPR1, ITPR2, JAK1, KALRN, KAT6B, KAT7, KCTD14, KDM5A, KDM6A, KDR, KLK7, KMT2A, KMT2C, KNL1, KPNA5, KRAS,
KSR1, KTN1, LATS2, LDLR, LMNA, LMNB2, LMO2, LRGUK, LRP1B, LRP6, LRRC7, LRRK1, LRRK2, LZTR1, MAF, MAML2, MAML3, MAP2K1, MAP2K3, MAP3K1, MAP3K19, MAP3K21, MAP3K7, MAP4K4, MAPK12,
MAPK14, MAPK4, MAPK7, MAPK8, MAPKAPK2, MAPKBP1, MARK1, MARK2, MAST1, MAX, MCF2, MCL1, MCM3AP, MECOM, MED13L, MELK, MGA, MINK1, MLH1, MLLT3, MLLT6, MMP1, MNX1, MSH3, MSH5,
MSH6, MTMR11, MTOR, MUSK, MUTYH, MYD88, MYH1, MYH10, MYH9, MYLK, MYO3A, MYO3B, NACA, NAV3, NCAM1, NCAPD3, NCOA1, NCOA3, NDE1, NEK1, NEK7, NF1, NFATC1, NFKB1, NIN,
NIPBL, NLRP10, NLRP3, NOTCH4, NPAP1, NPAT, NPM1, NPR1, NPRL2, NR1H2, NR3C1, NRK, NSD3, NUAK1, NUAK2, NUP153, NUP210, NUP98, OBSCN, OGG1, OMD, P2RX7, P4HB, PAK6, PATZ1,
PAX3, PCM1, PDCD1, PDE4DIP, PDGFB, PDGFRA, PER1, PEX5L, PGR, PI4KB, PICALM, PIK3C2A, PIK3CA, PIK3R4, PIP5K1A, PKN3, PLAG1, PLCG2, PLK2, PLK3, PLK4, PMS2, PORCN, PPP3R2, PRAG1,
PRDM16, PREX2, PRKAA2, PRKCD, PRKCG, PRKCZ, PRKD3, PRKDC, PRP4K, PSEN2, PSMA4, PTCH1, PTEN, PTK6, PTPRC, PTPRU, PXK, PXN, RABEP1, RAC1, RAD51, RAD51B, RAG1, RALBP1, RANBP17,
RANBP9, RASA1, RASA3, RASGRF2, RBL1, RBPJ, RCBTB2, RECQL4, REL, RELA, RGL1, RGS22, RHPN2, RICTOR, RIF1, RIMS2, RIPK1, RIPK2, ROBO1, ROCK1, ROR2, ROS1, RPGRIP1, RPL22, RPN1,
RPS6KA4, RPTOR, RRM2, RUNX1, RUNX1T1, SCD5, SCYL1, SCYL2, SCYL3, SET, SETDB1, SGK3, SHC1, SHH, SIK1, SKP2, SLC14A1, SLC45A3, SMAD4, SMAD7, SMARCA4, SMC2, SMG1, SMURF2, SORL1,
SOX10, SP110, SPEN, SPP1, SPTAN1, SRMS, SRPK2, STAG3, STARD3, STIL, STK25, STK31, STK36, STK40, STRADB, SULF1, SUZ12, TAF1L, TAOK2, TAOK3, TEC, TENM1, TESK1, TFEB, TFRC,
TGFB2, TGFB3, THBS3, TLK2, TLN1, TLR3, TLX3, TMEM123, TMEM200A, TNF, TNIK, TNKS2, TNN, TNNI3K, TNRC6B, TOP2A, TP53BP1, TP63, TPM3, TPPP, TPR, TRAF6, TRIM33, TRIM37, TRIO,
TRPM7, TRPS1, TRRAP, TSC1, TSC2, TSSK6, TTBK2, TTK, TTN, TWF1, UBE3B, UBR5, ULK1, UNC13C, UNC79, URB2, VEGFC, VPS13B, VRK1, WNK2, WNK4, WNT1, XPA, YES1, ZFYVE9,
ZNF521, ZNF608
